Set: pancreatic duct
Species: Homo sapiens
Database: Harmonizome dataset TISSUES Text-mining Tissue Protein Expression Evidence Scores
Description: The main excretory duct of the pancreas, which usually unites with the common bile duct before entering the duodenum at the major duodenal papilla. (BRENDA Tissue and Enzyme Source Ontology, BTO_0002362)
Set type: tissue
Association: protein-tissue associations from automated text-mining of biomedical literature
Measurement: association by text-mining

Genes (501):
CCK, CFTR, INS, PPY, GCG, SST, CELA1, KRAS, NRAS, CELA3B, SLC26A6, RNASE2CP, HRAS, REG1A, SPINK1, NEUROG3, PRSS1, CA2, MUC6, MUC1, MUC2, GAST, KRT19, TMPRSS15, KRT7,
CLDN18, SLC4A4, MUC5B, CCKAR, MARVELD2, CTSB, MARVELD3, SLC26A3, GRP, PLA2G1B, TP53, CHGA, PAX4, CLDN4, PTF1A, HMX1, F2RL1, KCNT2, CLPS, SMAD4, VIP, MPO, ALPG, ALPL, ALPP,
REG3A, KCNT1, S100P, CDH17, CDKN2A, CLEC3A, NEUROD1, TELO2, GP2, KRT20, CLEC2B, CTRB2, CLEC10A, CTRB1, HNF1B, LTF, AMY2A, CLCA2, MSLN, SI, PCNA, ZMYM5, NES, CPXCR1, PGRMC1,
PYY, NKX2-2, ONECUT1, P2RY2, CDX2, KCNK5, SYP, KCNH5, CLCA1, ALB, ZNF415, CLCA4, KLKB1, SLC4A9, OCLN, ANXA8, DISP3, TNF, PNLIP, GGT1, CPA6, ICAM1, CSN1S1, PKHD1, ITGA2,
UTP3, LPAR1, PLCZ1, FOXA2, CPB1, TJP2, MOCS2, SMPD1, SOX9, SLC2A2, IL6, CXCL2, TAC1, KCNN4, MUC4, IL10, CPA1, CTRC, MEN1, NXPH1, NTS, OVOL1, PSMD11, MLN, WIPF1,
PSCA, CCND3, PDX1, DMRTA1, CA4, SLC26A11, SLC5A12, GOT1, ECH1, MDFI, MED15, CTSE, BCHE, ABCE1, GGT2P, SLC2A8, PSMA5, BRCA2, NOP53, AQP1, KCNA3, TERT, PHGDH, CA6, PFDN5,
AFP, CCKBR, KRT5, GOT2, PRAMEF20, ENO2, MMP2, CLDN7, A4GNT, MSX2, SLC2A12, MIR146A, DPP4, PRSS3, CDH1, PAAF1, SLC4A5, RAD51, EPGN, AKT1, RNF43, TGFB1, ADGRE5, TRPV1, GNAS,
FSCN3, PDE6C, PEX6, CPA5, CDH3, SOX17, DGKB, MMP9, FSCN2, MIR217, NDRG4, PTGS2, TFF2, LPAR3, SMUG1, PAX6, TMSB10, FSCN1, BTC, WNK4, FCGBP, MKI67, SCTR, KNG1, GPM6A,
NPY, WNK1, ISL1, GPBAR1, ADAM9, NPTX2, WWOX, IL1B, FGF7, LGALS3, SOD2, PLS1, CLDN1, ERBB2, KCNH2, CCND1, BIN3, REG1B, ZNF462, SLC4A10, CALCA, CRP, P2RX7, GLP1R, AURKAIP1,
FOXO1, CASP3, REG4, TNFSF10, PIF1, JUN, ST3GAL3, ATP12A, PTPRE, MIB2, ATP4A, BEST2, TFPI2, LCT, DNMT1, ADGRE2, KRT4, CDKN1C, GGT6, EPRS1, INSM1, SHH, SLC4A8, NLRP2, GGTLC1,
DNAH8, HBA2, HSPG2, TCERG1, ADGRL4, FAM3C, GGT5, PRSS58, PLCB3, GGT7, PDCD4, CEACAM8, IAPP, MTA2, CEACAM6, EYA2, PLA2G2A, ZG16B, USP11, S100A4, CPA3, ST3GAL4, MELK, SMAD2, SLC5A11,
SKAP2, VAMP5, EGFR, PROM1, NEK9, BRCA1, FANCG, DYM, MPZL2, SLC26A2, ANO1, CD24, P2RY6, PARP1, RAD51C, NEK6, CASP9, WSB1, MIR10A, FANCC, XIAP, LGALS1, OLFM4, RAP1B, BAX,
TNFRSF10C, TGFBR2, PPAN-P2RY11, P2RY11, SEC61A1, TGFBR1, SSR2, ZCCHC7, GLI1, RNF8, PTPN13, CBX7, MAL2, MIR10B, DCK, XRCC3, CD44, GIT2, FANCD2, CDH2, NANS, C1GALT1C1, LSM1, NDRG1, MRPS7,
MEGF6, INSIG2, CXCR4, SLC26A5, S100A8, ADGRG1, DNMT3B, AGR2, IL6ST, SON, RGS11, SSTR5, MGMT, BCL2L1, SLC29A1, SMAD7, CD74, REV1, ABCC3, PRKDC, OGFR, CASP8, TFAP2A, XRCC2, BRS3,
COL14A1, KRT18, CYTIP, ANXA5, LAMP2, GRPR, UPRT, PRKD1, EPS8, SLC28A1, TYMS, NMBR, EFNA3, RNASE1, HHIP, ABCC5, NFKBIA, FN1, ABCC4, FBXW7, EXO1, L1CAM, SIM2, SMAD3, SYCN,
MVD, EPCAM, CDKN1A, CCNE1, IGHV3-30, HOXA3, ADAM8, CDX1, SKI, IDH3B, USP9X, HAVCR1, UCK2, EZH2, CCNG1, SIM1, ATR, CASP7, RAD52, ACVR1, BUB1, HNRNPCL1, B3GALNT1, SMO, BGN,
KIF11, MAZ, ZEB1, SCGB1D1, SSTR2, MIR210, ATP6V0A1, PTCH1, HNRNPA2B1, SFRP4, HOXB7, GNE, SORT1, LDHAL6A, VEGFA, S100A6, TRPM8, SDC4, NGF, LDHB, SKP2, SPP1, LMAN1, MST1, BEST1,
ENO1, RORC, RIGI, RAD50, CHPF, UGT8, MIR191, STK11, S100G, LDHA, CHEK1, FRZB, EPHB2, IL2RG, ATIC, CX3CR1, FOXP2, FASN, P2RX4, COL6A1, SDC2, FOXM1, MAP2K3, DUOX2, RPE65,
GLI2, HDGF, HDAC3, MUC16, CAMK2B, FADD, ATF6, P2RX1, GLI3, ARHGEF1, CLDN3, GSN, RRM2, DEK, SREBF1, CIITA, PXN, P2RX2, TYMP, TPI1, FXYD5, ACVR2A, E2F3, RNASEH2A, SFRP1,
LGALS3BP, PLAU, B4GALT6, ADH1A, ACVR1B, DKK2, CDSN, PIGR, S100A11, AQP8, STAT3, LIG1, TFG, MDK, MNT, FGFR1, S100A9, CDK6, CXCL8, ADA, ALOX12, KAT5, EGR3, PSAP, MNX1,
PAFAH1B1
